hereditary sensory and autonomic neuropathy type 7
Rattus norvegicus, Rat Genome Database disease ontology annotations

A hereditary sensory and autonomic neuropathy characterized by insensitivity to pain, mild muscle weakness, delayed motor development, hyperhidrosis and gastrointestinal dysfunction that has material basis in heterozygous mutation in the SCN11A gene on chromosome 3p22.

Identifier: DOID:0070149
Synonyms: congenital insensitivity to pain with gastrointestinal dysfunction and hyperhidrosis; hereditary sensory and autonomic neuropathy, type VII; HSAN7; HSAN VII
Parent terms: is a hereditary sensory and autonomic neuropathy; is a autosomal dominant disease; is a Congenital Pain Insensitivity
Evidence codes: ISO sequence orthology; ISS sequence or structural similarity

Genes annotated directly (1):
- Scn11a (sodium voltage-gated channel alpha subunit 11): ISO from OMIM; ISO from ClinVar PMID:16199547; ISS from MouseDO
